Organism: Xenopus laevis
Source: Gene Ontology annotations
Aspect: biological process
Evidence codes: IEA electronic annotation

Genes annotated directly (2):
- tarbp2.L (TARBP2 subunit of RISC loading complex L homeolog): acts upstream of or within, IEA
- tarbp2.S (TARBP2 subunit of RISC loading complex S homeolog): acts upstream of or within, IEA

GO term: regulation of siRNA processing
Any process that modulates the frequency, rate or extent of siRNA processing.
Identifier: GO:0070921
Synonyms: regulation of chromatin silencing by small RNA, production of siRNA; regulation of production of siRNA involved in chromatin silencing by small RNA; regulation of production of siRNA involved in RNA interference; regulation of RNA interference, production of siRNA
Parent terms: is a regulation of regulatory ncRNA processing
Regulates: regulates siRNA processing
